Organism: Sus scrofa
Source: Gene Ontology annotations
Aspect: biological process
Evidence codes: IBA biological aspect of ancestor; IEA electronic annotation

Genes annotated directly (3):
- NR1D1 (nuclear receptor subfamily 1 group D member 1): involved in, IEA
- TAFA3 (TAFA chemokine like family member 3): involved in, IBA
- CST7 (cystatin F): involved in, IBA

GO term: negative regulation of microglial cell activation
Any process that stops, prevents or reduces the frequency, rate or extent of microglial cell activation.
Identifier: GO:1903979
Synonyms: down regulation of microglial cell activation; down-regulation of microglial cell activation; downregulation of microglial cell activation
Parent terms: is a negative regulation of macrophage activation; is a negative regulation of neuroinflammatory response; is a regulation of microglial cell activation
Regulates: negatively regulates microglial cell activation
